ZNF879 (zinc finger protein 879)
Homo sapiens, ChEA3, ARCHS4 co-expression library

Content: the 300 genes whose expression follows the factor's most closely across public RNA-seq samples

Co-expressed genes (300):
MN1, USP49, ZNF606, WDR20, ZNF654, MTND4P18, ICA1L, DCAF4, PGBD1, PINLYP, RBMY1A1, PDIK1L, ZMYM5, ZC2HC1A, LYPLAL1, ANKRA2, OR10Q1, ZNF529, ZNF280B, U2AF2, PPP1R14BP3, UPF1, ZNF540, WDR82P1, HNRNPL,
HDGF, ASNSD1, PRRC2A, EIF4G1, NACC1, BAG6, PLCB4, ADAM3B, PRKCSH, MINK1, STMN4, SUPT6H, CROCCP3, ZDHHC15, INTS1, DAZAP1, MARCHF6, ATXN7L3, NPIPA2, GANAB, CCDC90B, LRRC59, TAOK2, HNRNPUL1, INPPL1,
CHMP4B, TMEM256-PLSCR3, NFE2L1, ZC3H7B, ERF, BLTP2, ARHGDIA, TUBA1A, HNRNPUL2-BSCL2, CENPB, MGAT4B, MTF2, SUPT3H, KDM5C, TRAF7, ARF3, DVL1, GET1, VARS1, MLLT11, LEPROTL1, CARM1, PRPF19, ZFP69, SCAF1,
RBFOX2, AKT1, SDF4, NUCB1, LMNB2, SNRNP70, PCNX3, CLUH, PPP1R9B, P4HB, MTHFD2P2, ACTN4, FRMD4B, OR5M10, METTL6, SCRIB, ARFGAP1, CECR2, FAM120A, GSTM2, CAPNS1, SMG5, ZNF510, HNRNPUL2, SND1,
DYNAP, ZNF598, RAD23B, IRAK1, SLC4A2, ATP1A1, GNB1, NELFB, NOP9, ATP6V0A2, EFCAB6, MORF4L1, EXOC1, RRBP1, RO60, CDC42BPB, SBF1, NPAP1, EEF2, GEMIN8P3, ATN1, ZNF300P1, PBX2, PLCB3, MOGS,
STK33, MYO1C, CHRM5, CIC, MTA2, TPRXL, YBX1, MPRIP, HNRNPAB, ZNF662, LASP1, TSPY7P, GCN1, ZNF200, PIEZO1, ZMIZ2, TMEM259, KCNV1, SRRM2, ZFAND6, MYH9, SYMPK, FNBP1L, ARL6, TTC3,
PLXNB2, GNB2, RBM23, NREP, SZRD1, DPY19L2, DAZL, ZNF471, ZDHHC8, PTPA, PRKACA, UBTF, PKM, KIFC1, SP4, BTBD2, HSDL1, MAZ, BRD3, CSNK1G2, GIPC1, ITPR3, EIF3B, SLC12A4, B3GALNT1,
TIGD1, CALR, WSB1, ZNF404, RPS6KA4, NDST1, HIRA, SF1, ACIN1, AP3D1, H3-3B, GSTA4, SERAC1, CNOT12, FMR1NB, CCDC169, SOX11, MLEC, ZNF829, ZNF626, ZNF708, ATAD3A, FAHD2A, ANKRD52, ZNF480,
TRIM28, GSK3A, PGAP1, SKI, ATAT1, INF2, RAB1B, GPBP1, HDLBP, PABPC1P11, PPP6R1, NOMO2, PPP1R12C, PATE4, ACVR2A, EIF5A, PKD1L2, LONP1, ACADVL, CCDC122, MKRN3, DNM2, SLC27A4, SF3A2, REXO1,
SEPTIN9, EFCAB3, ZNF141, PDAP1, ABL1, SUZ12P1, NIBAN2, ZFP82, CEP170B, BSG, ASZ1, KIF1C, ATP6V1G1, SEC16A, LENG8, FBXL19, TNRC18, LAMTOR3, NCLN, FER1L5, ATXN2L, SART1, SLC39A7, TAF15, DCAF4L2,
GADL1, OR4Q3, RXFP3, ERGIC1, ZNF32, ZNF891, MTA1, ZNF235, NXNL2, GLB1L3, ARB2A, SENP3, FAM168B, ZNF772, PRR12, PHF19, ZNF695, ZKSCAN2, KPNB1, REPIN1, ZNF559, CLSTN1, CAPN15, GABARAPL2, BCL2L2,
RAB5C, TMEM63B, NCOR2, YWHAG, CAPN1, PITPNB, YKT6, ZNF253, PKN1, UBE2M, TLE5, FLNA, GRINA, RANGAP1, HYOU1, PNPLA6, WNK3, ARHGAP35, DLST, UBR4, TENT5D, LSM14B, OR1F2P, FANCL, STRN4
